Adrenal adenoma familial
Homo sapiens, Enrichr library Rare Diseases GeneRIF ARCHS4 Predictions

Set type: genes associated with a disease
Resource: https://www.ncbi.nlm.nih.gov/gene/about-generif

Genes (200):
ACADVL, ACIN1, ACO2, AGAP3, AKAP8L, AKT1, AKT1S1, ANAPC2, ANKRD52, AP3D1, APH1A, ARF3, ARHGAP35, ARHGEF11, ARL8A, ATN1, ATP2A2, ATP6V0C, ATXN2L, ATXN7L3, BAG6, BCL2L2, BSG, BTBD2, C7,
CALM3, CAMTA2, CAPNS1, CARM1, CCAR2, CDC42BPB, CDK16, CENPB, CERS2, CHERP, CHMP4B, CIC, CIZ1, CLCN7, CLPTM1, CLUH, CMTR1, CNOT3, COBL, CSNK1G2, CYP11A1, CYP17A1, CYP21A2, DAB2IP, DDB1,
DNAJB2, DNAJC5, DNM2, DVL1, DYNLL2, EEF1A2, EEF2, EIF3B, EIF4G1, EIF4H, EPHX1, ERF, ESRRA, FAM168B, FBRS, FBXL19, FDX1, FDXR, FOXO4, GAA, GABARAPL1, GANAB, GNB1, GNB2, GRAMD1B,
GRINA, GSK3A, GTF3C1, HDGF, HDLBP, HIRA, HK1, HNRNPL, HNRNPUL1, HSD3B2, ILRUN, INF2, INPPL1, INTS1, KCNQ1, KDM5C, KHSRP, KIF1C, KLC2, KLF16, LMTK2, LONP1, LSM14B, LSS, LZTS2,
MADD, MAFG, MAFK, MAPKAPK2, MAZ, MFN2, MINK1, MLEC, MLLT1, MOGS, MTA1, MTCH1, NACC1, NCOR2, NECTIN2, NELFB, NEURL4, NFE2L1, NOMO1, NOMO2, NOP9, NUCB1, NUMA1, OGDH, PCYT2,
PEX5, PHRF1, PI4KA, PLEKHM2, POR, PPP1R12C, PRKACA, PRKCSH, PRPF19, PRPF8, PRR12, PRRC2A, PRRC2B, PSMD3, PTBP1, PTGES2, PTPA, PTPN23, RAB1B, RAD23B, RALGDS, RANGAP1, RAP1GAP, REPIN1, REXO1,
RHOB, RUSF1, SBF1, SCAF1, SCAP, SCARB1, SCYL1, SDF4, SF1, SLC23A2, SLC39A7, SLC4A2, SMARCD2, SMG5, SNRNP70, SPTBN2, SREBF2, SRRM2, STAR, STRN4, STUB1, SUPT6H, SURF4, SZRD1, TAOK2,
TBC1D9B, TEF, TLE5, TMEM259, TMEM63B, TOLLIP, TOM1L2, TPCN1, TRAF7, TRIM28, TSPAN9, U2AF2, UPF1, USF2, USP19, USP5, VARS1, WBP2, WDTC1, XAB2, YWHAG, ZC3H7B, ZER1, ZNF768, ZNF865
